microRNA: gga-miR-1655-3p
Species: Gallus gallus
Database: miRDB v6.0
Method: targets predicted by MirTarget, scored from 50 to 100; a score above 80 is most likely real

Predicted targets, score 80 to 90 (37):
SOX5 NCOA2 DAPK1 KDM1B SCD5 PCDH10 TSHZ3 MARK3 GRID1 MAP3K7CL PRDM11 BDNF CASP6 FLRT2 ADGRL2 TAMM41 THAP10 TPCN2 JMJD1C PBX3 ULK2 MARF1 RRM2 GALC VASH2
RAP1GAP2 NEK7 GTF2H5 LOC419080 SYNCRIP RERE VEGFD SP3 FGFR2 RABGAP1L BCL10 COL20A1

Predicted targets, score 90 to 100 (10):
- BTG1 (BTG anti-proliferation factor 1)
- CELF4 (CUGBP Elav-like family member 4)
- FAM155A (family with sequence similarity 155 member A)
- FAM20C (FAM20C golgi associated secretory pathway kinase)
- FBXL4 (F-box and leucine rich repeat protein 4)
- GDAP1 (ganglioside induced differentiation associated protein 1)
- GLRX2 (glutaredoxin 2)
- GORASP1 (golgi reassembly stacking protein 1)
- ISM1 (isthmin 1)
- SUGT1 (SGT1 homolog, MIS12 kinetochore complex assembly cochaperone)

Transcript models since retired from RefSeq, score 80 or more (43):
XM_004943311, XM_015295817, XM_015287193, XM_015276240, XM_015295819, XM_414420, XM_015291623, XM_015294530, XM_015295815, XM_015294526, XM_415036, XM_015288100, XM_015287192, XM_015283883, XM_015290225, XM_015295821, XM_015290218, XM_015297142, XM_423779, XM_004938375, XM_015286154, XM_416734, XM_015301205, XM_015299571, XM_015290302,
XM_419477, XM_015286149, XM_015276125, XM_015283524, XM_015276480, XM_015296388, XM_015290300, XM_015286151, XM_015295820, XM_015290301, XM_015294527, XM_004949811, XM_015295818, XM_015287191, XM_015290204, XM_004943129, XM_015299566, XM_015295816
